Combined immunodeficiency due to LCK deficiency
Homo sapiens, Orphanet rare diseases and associated genes

A rare, combined T- and B-cell immunodeficiency characterized by failure to thrive, severe diarrhea, opportunistic infections, and abnormal T-cell differentiation and function due to LCK deficiency, leading to an important risk factor for inflammation and autoimmunity.

Identifier: ORPHA:280142
Parent terms: is a Severe immune-mediated enteropathy; is a Combined immunodeficiency with low CD4 and normal CD8; is a T-B- severe combined immunodeficiency

Associated genes (1):
- LCK (LCK proto-oncogene, Src family tyrosine kinase): disease-causing germline mutation(s)
